# AADN04001013.1

Organism: Gallus gallus
Source: miEAA, miRBase Chromosomes mature

microRNAs (2):
- gga-miR-7478-5p
- gga-miR-7478-3p
